Organism: Schizosaccharomyces pombe
Source: Gene Ontology annotations
Aspect: molecular function
Evidence codes: IBA biological aspect of ancestor

Genes annotated directly (1):
- tfa2: contributes to, IBA

GO term: TFIIH-class transcription factor complex binding
Binding to a general RNA polymerase II transcription factor belonging to the TFIIH complex, one of the factors involved in formation of the preinitiation complex (PIC) by RNA polymerase II.
Identifier: GO:0001097
Synonyms: TFIIH-class transcription factor binding
Parent terms: is a RNA polymerase II general transcription initiation factor binding
